Organism: Homo sapiens
Source: Gene Ontology annotations
Aspect: cellular component
Evidence codes: IBA biological aspect of ancestor; IDA direct assay; IEA electronic annotation; NAS non-traceable author statement

Genes annotated directly (14):
- DDX39B (DExD-box helicase 39B): part of, IDA PMID:18593880
- PRPF3 (pre-mRNA processing factor 3): part of, NAS PMID:39068178
- PRPF31 (pre-mRNA processing factor 31): part of, IDA PMID:17412961; IBA
- PRPF4 (pre-mRNA splicing tri-snRNP complex factor PRPF4): part of, NAS PMID:39068178
- SNRPB (small nuclear ribonucleoprotein polypeptides B and B1): part of, NAS PMID:15564372; IDA PMID:21516107; NAS PMID:39068178; IBA
- SNRPD1 (small nuclear ribonucleoprotein D1 polypeptide): part of, NAS PMID:15564372; IDA PMID:21516107; NAS PMID:39068178; IBA
- SNRPD2 (small nuclear ribonucleoprotein D2 polypeptide): part of, NAS PMID:15564372; IDA PMID:21516107; NAS PMID:39068178
- SNRPD3 (small nuclear ribonucleoprotein D3 polypeptide): part of, NAS PMID:15564372; IDA PMID:21516107; NAS PMID:39068178; IBA
- SNRPE (small nuclear ribonucleoprotein polypeptide E): part of, NAS PMID:15564372; IDA PMID:21516107; NAS PMID:39068178; IBA
- SNRPF (small nuclear ribonucleoprotein polypeptide F): part of, NAS PMID:15564372; IDA PMID:21516107; NAS PMID:39068178
- SNRPG (small nuclear ribonucleoprotein polypeptide G): part of, NAS PMID:15564372; IDA PMID:21516107; NAS PMID:39068178; IBA
- SNRPGP15 (small nuclear ribonucleoprotein polypeptide G pseudogene 15): part of, IBA
- SNRPN (small nuclear ribonucleoprotein polypeptide N): part of, IBA
- SNU13 (small nuclear ribonucleoprotein 13): part of, NAS PMID:39068178

Genes annotated directly: part of, IEA (4):
- LOC105370614 (uncharacterized LOC105370614)
- LOC124902190 (uncharacterized LOC124902190)
- LOC124906134 (uncharacterized LOC124906134)
- Homo sapiens (human) HSALNT0098818

Complexes and other annotated entities (40):
- non-coding RNA: part of, IEA
- HSALNT0143010: part of, IEA
- non-protein coding lnc-HBEGF-2:11: part of, IEA
- HSALNT0214485: part of, IEA
- non-protein coding lnc-IDNK-3:4: part of, IEA
- HSALNT0011403: part of, IEA
- HSALNT0177084: part of, IEA
- non-protein coding lnc-ULBP3-3:1: part of, IEA
- HSALNT0080076: part of, IEA
- HSALNT0112492: part of, IEA
- HSALNT0110261: part of, IEA
- HSALNT0143006: part of, IEA
- HSALNT0389253: part of, IEA
- non-protein coding lnc-IDNK-3:2: part of, IEA
- HSALNT0177083: part of, IEA
- HSALNT0193753: part of, IEA
- non-protein coding lnc-RPUSD4-1:1: part of, IEA
- ATOH7 (atonal bHLH transcription factor 7): part of, IEA
- HSALNT0082147: part of, IEA
- HSALNT0231980: part of, IEA
- non-protein coding lnc-CCDC87-1:1: part of, IEA
- non-protein coding lnc-FAM84B-86:1: part of, IEA
- HSALNT0030642: part of, IEA
- non-protein coding lnc-HBEGF-2:8: part of, IEA
- HSALNT0143005: part of, IEA
- HSALNT0016306: part of, IEA
- HSALNT0186765: part of, IEA
- HSALNT0167998: part of, IEA
- HSALNT0129892: part of, IEA
- HSALNT0280566: part of, IEA
- non-protein coding lnc-COX5B-2:3: part of, IEA
- HSALNT0143009: part of, IEA
- HSALNT0305736: part of, IEA
- non-protein coding lnc-PLA2G1B-2:3: part of, IEA
- HSALNT0109507: part of, IEA
- HSALNT0141113: part of, IEA
- U4 spliceosomal RNA: part of, IEA
- novel transcript: part of, IEA
- HSALNT0051865: part of, IEA
- HSALNT0151042: part of, IEA

GO term: U4 snRNP
A ribonucleoprotein complex that contains small nuclear RNA U4, a heptameric ring of Sm proteins, as well as several proteins that are unique to the U4 snRNP, most of which remain associated with the U4 snRNA both while the U4 snRNP is free or assembled into the U4/U6 snRNP or into a series of spliceosomal complexes.
Identifier: GO:0005687
Synonyms: snRNP U4
Parent terms: is a spliceosomal snRNP complex
